Organism: Homo sapiens
Source: Harmonizome dataset MW Enzyme Metabolite Associations
Set type: metabolite
Association: protein-metabolite associations from low-throughput or high-throughput metabolomics studies
Measurement: association by data aggregation

Genes (10):
- BAAT (bile acid-CoA:amino acid N-acyltransferase)
- CSAD (cysteine sulfinic acid decarboxylase)
- FMO1 (flavin containing dimethylaniline monoxygenase 1)
- FMO3 (flavin containing dimethylaniline monoxygenase 3)
- GAD1 (glutamate decarboxylase 1)
- GAD2 (glutamate decarboxylase 2)
- GGT1 (gamma-glutamyltransferase 1)
- GGT5 (gamma-glutamyltransferase 5)
- GGT6 (gamma-glutamyltransferase 6)
- GGT7 (gamma-glutamyltransferase 7)

Gene set: Taurine
An amino sulfonic acid that is the 2-amino derivative of ethanesulfonic acid. It is a naturally occurring amino acid derived from methionine and cysteine metabolism. (Chemical Entities of Biological Interest Ontology, CHEBI_15891)
Link: https://www.kegg.jp/entry/C00245
